Organism: Gallus gallus
Source: Gene Ontology annotations
Aspect: cellular component
Evidence codes: IBA biological aspect of ancestor; IEA electronic annotation

Genes annotated directly (2):
- ATG14 (autophagy related 14): part of, IBA; IEA
- NRBF2 (nuclear receptor binding factor 2): colocalizes with, IEA

Genes annotated directly: part of, IEA (5):
- BECN1 (beclin 1)
- PIK3R4 (phosphoinositide-3-kinase regulatory subunit 4)
- RB1CC1 (RB1 inducible coiled-coil 1)
- ULK1 (unc-51 like autophagy activating kinase 1)
- UVRAG (UV radiation resistance associated)

GO term: phosphatidylinositol 3-kinase complex, class III
A phosphatidylinositol 3-kinase complex that contains a catalytic class III phosphoinositide 3-kinase (PI3K) subunit bound to a regulatory (adaptor) subunit. Additional adaptor proteins may be present. Class III PI3Ks have a substrate specificity restricted to phosphatidylinositol (PI).
Identifier: GO:0035032
Synonyms: class III PI3K complex; phosphoinositide 3-kinase complex, class III
Parent terms: is a phosphatidylinositol 3-kinase complex
Child terms with annotated genes: phosphatidylinositol 3-kinase complex, class III, type I (2); phosphatidylinositol 3-kinase complex, class III, type II (3)
